Organism: Homo sapiens
Source: ChEA3 tissue library, brain
Content: genes co-expressed with the factor in samples of this tissue

Co-expressed genes (300):
ANO3, GPR101, PBX2P1, HOXB3, RP11-166N6.1, FTLP19, GPR149, DRD3, ARPP21, DGKB, SKAP2, MAN1A1, RP11-74B21.1, HTR4, AC009474.2, GPR6, AKAP5, DRD1, HOXD3, HTR2C, KCNA4, GPR52, GPR88, RBP1, SLC9A7,
PDE10A, HOXB5, DGKH, PDE7B, STRIP2, HOXA1, GNAL, ACVR1C, LUM, HOXB1, GABRA4, ATP2B1, FAT3, SYNDIG1L, ARPP19, MTCO3P27, CTB-79E8.3, RP11-728C8.1, HOXA3, PDYN, MTND1P11, HOXC4, BTF3P13, RPL39P29, KCTD4,
PENK, COCH, LAMP5, KL, KCNAB1, FNDC9, RP11-1J11.1, AC152010.1, PBX1, RIMBP3, CEACAMP1, RP5-884C9.3, EML2, RP11-676F20.2, GAD2, ST8SIA3, GFRA1, ZNF727, TULP4, RPL5P19, DGKI, CRABP2, ACKR3, ZDBF2, NXT1P1,
HCN4, CTD-2547E10.3, SLC8A1, MCTP1, P2RY1, ATP8A1, DNAJA1P4, RP11-702F3.2, GPC5, DCLK3, ONECUT1, RP11-710E1.1, NDNF, RPL23AP73, EYA1, CYLD, GLT8D2, AC004556.1, HOXA4, PPP4R4, ARHGAP20, PCDH11X, GSTA9P, KCNG3, CDH12,
RPS2P41, GUCY1A1, JCAD, UTRN, OR8C1P, ONECUT2, OSBPL8, BNIP3P30, CYP24A1, PPP1R9A, AKAP11, RP11-667M19.5, MUSK, RPS4Y1, AC008914.1, RYR2, CACNA1E, LRRC7, GUCY1A2, ZNF831, HOMER1, GUSBP10, SUCLA2P1, MMD, SYTL5,
AC000041.8, RP5-1046G13.2, BTBD8, DGKK, AC090625.1, SLK, TMSB10P1, TNFAIP6, OR2A12, WNT5A, RP11-556G22.1, HOXB4, KY, MAPK9, SYNPR, IQCJ, RPS4XP1, DDX50P2, SNX20, AC226119.4, PEG3, STK26, SELENOI, MME, DICER1,
EXOSC3P2, CTAGE12P, PCDH8, SLC1A2, CDK17, CTD-2207L17.1, RAC1P7, DSP, NRSN1, RGS9, RP11-573G6.2, HMGN2P6, RP11-592H6.3, ZNF483, VWA8, EIF4B, SESN3, TPMTP1, RP11-101E19.8, PPP3CA, TDRD5, CTD-2012J19.2, AC009336.19, STYK1, CRYBG3,
TMTC1, RGS8, OTOF, GXYLT1P3, HES5, LRBA, SALL4, EPHA6, PCP4L1, CPED1, MEIS2, GABRR1, PRTG, ACSL4, FIMP1, RPS25, PIK3C2A, LYPLA1P2, CHCHD2, UBE2FP2, CTD-2540L5.9, TRAV26-1, RP11-956J14.2, SYT16, HOXB9,
DNAJA2, RP11-206L10.17, RPS26P30, APLF, PHKA1P1, RPS24, DIAPH2, CSRNP3, B3GNT2, RP11-24M17.3, RP11-434C1.6, AC092933.3, MYO9A, GREB1, RPL13AP5, CAMK4, SPANXN3, EPB41L5, ADGRL3, RP11-350D17.3, PLCL1, OPA1, RP1-92C4.1, ENTPD4, PLK2,
RP3-405J10.5, NETO1, LMO3, LRRK2, DNAH6, RLIM, LAMB1, RP11-326I11.1, ACTG1P23, CARF, MAGEB16, ATP8B4, CNST, HOXD4, RANBP3L, OR9P1P, CSDE1, AC009313.2, FRZB, NPY1R, RP11-327P2.7, HECTD1, RPL19P14, SHC1P2, AP000769.1,
RPS24P8, RP11-350D23.4, RP5-1108M17.5, MEIS1, GNAT3, DLC1, NELL1, AC025263.3, FAM197Y2, CYCSP41, SMG1P1, HOXC5, WDR86, SH3BGRL2, IRX5, RBM12B, CTC-308K20.3, DEFB121, PALS2, ZDHHC23, IGLL1, FRY, MGAT4A, RP4-631H13.6, CYP2C8,
GPR75, TTN, RPL26, NDST3, RP11-382A20.3, TMSB4XP6, C16orf96, DNAJC22, AC092638.2, RP5-1100E15.4, SGCZ, TUNAR, BMP4, KRT18, HSPE1P18, SGIP1, RP11-353H3.1, PDP1, CTD-2287O16.1, OR8B8, IGF2, RP11-66N11.6, RPL37AP8, MYCBP2, GAPDHP49

Transcription factor: RARB (retinoic acid receptor beta)
